# glycine metabolic process

Organism: Escherichia coli K-12
Source: Gene Ontology annotations
Aspect: biological process
Evidence codes: IEA electronic annotation

The chemical reactions and pathways involving glycine, aminoethanoic acid.

Genes annotated directly (1):
- gcvP (glycine decarboxylase): involved in, IEA

Further genes annotated to more specific terms (5):
gcvH, gcvT, glyA, lpd, ltaE

Identifier: GO:0006544
Synonyms: glycine metabolism
Parent terms: is a proteinogenic amino acid metabolic process
Child terms with annotated genes: glycine biosynthetic process (2); glycine catabolic process (5)
